maker
Homo sapiens, Harmonizome dataset GeneRIF Biological Term Annotations

Set type: biological term
Association: gene-biological term associations from literature-supported statements describing functions of genes
Measurement: association by literature curation

Genes (18):
- PTK2B (protein tyrosine kinase 2 beta)
- CD36 (CD36 molecule (CD36 blood group))
- MIR100 (microRNA 100)
- CDKN2A (cyclin dependent kinase inhibitor 2A)
- ATG10 (autophagy related 10)
- PTGS2 (prostaglandin-endoperoxide synthase 2)
- CST3 (cystatin C)
- MMP7 (matrix metallopeptidase 7)
- GATA3 (GATA binding protein 3)
- TBX21 (T-box transcription factor 21)
- CHGA (chromogranin A)
- DPYD (dihydropyrimidine dehydrogenase)
- ASL (argininosuccinate lyase)
- TIMP3 (TIMP metallopeptidase inhibitor 3)
- KDM1A (lysine demethylase 1A)
- C5AR2 (complement C5a receptor 2)
- LAPTM4B (lysosomal protein transmembrane 4 beta)
- MIR370 (microRNA 370)
